phosphatidylserine transfer activity
Homo sapiens, Gene Ontology annotations

Removes phosphatidylserine from the outer leaflet of a donor membrane, transports it through the aqueous phase while protected in a hydrophobic pocket, and brings it to the outer leaflet of an acceptor membrane.

Identifier: GO:0140343
Parent terms: is a phospholipid transfer activity
Child terms with annotated genes: phosphatidylserine-phosphatidylinositol-4-phosphate exchange activity (6)
Aspect: molecular function
Evidence codes: IDA direct assay; IEA electronic annotation; IGI genetic interaction

Genes annotated directly (3):
- OSBPL5 (oxysterol binding protein like 5): enables, IDA PMID:26206935; IEA
- PRELID3B (PRELI domain containing 3B): enables, IGI with FB:FBgn0029161 PMID:39680501
- OSBPL8 (oxysterol binding protein like 8): enables, IDA PMID:26206935; IEA

Further genes annotated to more specific terms (4):
OSBPL10, OSBPL11, OSBPL6, OSBPL9
